C1QA (Homo sapiens): relations recorded in curated interaction databases

C1QA interacts with ACOX3 (BioGRID) [PMID 33961781]; ADRB2 (BIND) [PMID 16093556]; AGPAT1 (HPRD) [PMID 15174051]; AKT1 (BIND) [PMID 16051150]; APCS (HPRD) [PMID 8417122]; APOA1 (IntAct/BioGRID/HPRD) [PMID 15174051]; APOC1 (HPRD) [PMID 15174051]; APOC3 (HPRD) [PMID 15174051]; AVPR1A (BIND) [PMID 16093556]; AVPR2 (BIND) [PMID 15782195, 16093556]; BAG6 (BioGRID) [PMID 21988832]; C1QB (BIND/IntAct/HPRD) [PMID 7240, 12960167, 21054788]; C1QBP (HPRD) [PMID 8195709]; C1QC (BIND/IntAct/HPRD) [PMID 12960167, 15174051, 21054788]; C1R (BioGRID/HPRD) [PMID 10878362]; C1S (BioGRID/HPRD) [PMID 10878362]; CCR5 (BIND) [PMID 16093556]; CD93 (HPRD) [PMID 9476117]; CES3 (BioGRID) [PMID 33961781]; CLU (HPRD) [PMID 15174051]; CNMD (HPRD) [PMID 15174051]; CNTNAP3 (BioGRID) [PMID 33961781]; COL2A1 (HPRD) [PMID 8778019]; COLGALT2 (BioGRID) [PMID 33961781]; CP (HPRD) [PMID 15174051].
C1QA interacts with CR1 (HPRD) [PMID 10528211]; CRP (BioGRID) [PMID 10490997]; CSPG4 (HPRD) [PMID 9013976]; CTSL (HPRD) [PMID 15174051]; CTU2 (BioGRID) [PMID 33961781]; CXCR4 (BIND) [PMID 16093556]; DCN (BioGRID/HPRD) [PMID 1431141]; DDX19B (BioGRID) [PMID 33961781]; DNTT (HPRD) [PMID 15174051]; ENPP1 (BioGRID) [PMID 33961781]; FAM83C (HPRD) [PMID 15174051]; FGA (HPRD) [PMID 15174051]; FN1 (BioGRID/HPRD) [PMID 6981115, 15174051]; FUT11 (BioGRID) [PMID 33961781]; GNPNAT1 (IntAct/BioGRID) [PMID 21988832]; HIPK3 (BIND/IntAct/BioGRID/HPRD) [PMID 15231748]; HMGB1 (IntAct/BioGRID) [PMID 32867128]; HRG (HPRD) [PMID 9184145]; HSPB2 (IntAct/BioGRID) [PMID 26465331]; IGKC (HPRD) [PMID 15174051]; INSR (BioGRID) [PMID 33961781]; ITGA4 (BioGRID) [PMID 33961781]; ITGA7 (BioGRID) [PMID 33961781]; ITGAV (BioGRID) [PMID 33961781]; KRT1 (HPRD) [PMID 15174051].
C1QA interacts with KRT16 (HPRD) [PMID 15174051]; KRT9 (HPRD) [PMID 15174051]; LOX (BioGRID) [PMID 33961781]; LRP1 (IntAct) [PMID 21054788]; MACF1 (HPRD) [PMID 15174051]; MANBA (BioGRID) [PMID 33961781]; MAP2K6 (BioGRID) [PMID 33961781]; MOCOS (HPRD) [PMID 15174051]; MRC2 (BioGRID) [PMID 33961781]; NELFA (BioGRID) [PMID 33961781]; NLGN3 (IntAct/BioGRID) [PMID 25464930]; NLRP1 (HPRD) [PMID 15174051]; NPTX1 (BioGRID) [PMID 33961781]; NRP2 (BioGRID) [PMID 33961781]; P3H3 (BioGRID) [PMID 33961781]; PDE4B (HPRD) [PMID 15174051]; PIAS2 (IntAct/BioGRID) [PMID 21988832]; PISD (BioGRID) [PMID 33961781]; PLOD2 (BioGRID) [PMID 33961781]; PLOD3 (BioGRID) [PMID 33961781]; PLXNA2 (BioGRID) [PMID 33961781]; POGLUT1 (BioGRID) [PMID 33961781]; POLR3G (HPRD) [PMID 15174051]; PPP1CA (IntAct/BioGRID) [PMID 22321011]; PPP1CC (IntAct/BioGRID) [PMID 21382349, 23080069].
C1QA interacts with PTAFR (BIND) [PMID 16093556]; PTPN5 (HPRD) [PMID 15174051]; PTX3 (HPRD) [PMID 12645945]; QDPR (HPRD) [PMID 15174051]; RABEPK (HPRD) [PMID 15174051]; RAC1 (BioGRID) [PMID 25301945]; RNASEL (BioGRID) [PMID 33961781]; SAFB2 (HPRD) [PMID 15174051]; SEL1L (BioGRID) [PMID 33961781]; SERTAD3 (HPRD) [PMID 15174051]; SETX (HPRD) [PMID 15174051]; SFTPA1 (HPRD) [PMID 11714829]; SGTA (BioGRID) [PMID 21988832]; SGTB (IntAct/BioGRID) [PMID 32296183]; SLC25A47 (BioGRID) [PMID 21988832]; SMO (BIND) [PMID 15618519]; SUSD1 (BioGRID) [PMID 33961781]; TCTN2 (BioGRID) [PMID 33961781]; TMEM132A (BioGRID) [PMID 33961781]; TNS3 (HPRD) [PMID 15174051]; TREH (HPRD) [PMID 15174051]; TTR (HPRD) [PMID 15174051]; TUBA4A (BioGRID) [PMID 33961781]; TUBB3 (BioGRID) [PMID 33961781]; TUBB8 (BioGRID) [PMID 33961781].
C1QA interacts with TXNDC2 (HPRD) [PMID 15174051]; UBQLN1 (BioGRID) [PMID 21988832]; UBQLN2 (IntAct/BioGRID) [PMID 21988832, 32296183]; USP30 (BioGRID) [PMID 33961781]; USP40 (BioGRID) [PMID 35605301]; WNT5A (BioGRID) [PMID 33961781]; ZBTB33 (HPRD) [PMID 15174051].
C1QA is in a complex with C1QB (IntAct/CORUM) [PMID 938474, 14681455, 18250442, 20548024, 22536204, 26489954 and 4 more]; C1QC (IntAct/CORUM) [PMID 938474, 14681455, 18250442, 20548024, 22536204, 26489954 and 4 more].